Organism: Homo sapiens
Source: miEAA, NPInter precursor

microRNAs (1):
- hsa-mir-222

microRNA set: SKIV2L
